microRNA set: EIF5AL1
Species: Homo sapiens
Database: miEAA, miRTarBase mature

microRNAs (114):
hsa-miR-6848-5p hsa-miR-765 hsa-miR-495-3p hsa-miR-548aa hsa-miR-7-2-3p hsa-miR-486-3p hsa-miR-211-3p hsa-miR-3616-3p hsa-miR-6816-3p hsa-miR-1294 hsa-miR-4641 hsa-miR-548ad-3p hsa-miR-423-5p hsa-miR-4674 hsa-miR-552-5p hsa-miR-424-3p hsa-miR-4697-5p hsa-miR-3202 hsa-miR-197-3p hsa-miR-6889-5p hsa-miR-3144-5p hsa-miR-648 hsa-miR-4436b-3p hsa-miR-6739-5p hsa-miR-4316
hsa-miR-4464 hsa-miR-4796-3p hsa-miR-1296-3p hsa-miR-5688 hsa-miR-4437 hsa-miR-542-5p hsa-miR-4457 hsa-miR-1238-5p hsa-miR-4675 hsa-miR-4441 hsa-miR-1237-5p hsa-miR-100-5p hsa-miR-185-5p hsa-miR-4685-5p hsa-miR-1343-5p hsa-miR-1914-3p hsa-miR-9500 hsa-miR-6785-5p hsa-miR-6777-5p hsa-miR-6837-5p hsa-miR-142-3p hsa-miR-548t-3p hsa-miR-1255b-5p hsa-miR-6846-5p hsa-miR-4741
hsa-miR-4748 hsa-miR-4488 hsa-miR-6878-5p hsa-miR-4516 hsa-miR-4703-3p hsa-miR-5194 hsa-miR-302c-5p hsa-miR-4481 hsa-miR-506-5p hsa-miR-6721-5p hsa-miR-5703 hsa-miR-1253 hsa-miR-4644 hsa-miR-4779 hsa-miR-6073 hsa-miR-4728-5p hsa-miR-6825-5p hsa-miR-4306 hsa-miR-149-3p hsa-miR-4266 hsa-miR-1266-5p hsa-miR-8085 hsa-miR-4747-5p hsa-miR-196a-3p hsa-miR-6734-5p
hsa-miR-7843-5p hsa-miR-3619-3p hsa-miR-3150a-3p hsa-miR-3184-5p hsa-miR-4434 hsa-miR-5197-3p hsa-miR-20b-3p hsa-miR-1289 hsa-miR-6731-5p hsa-miR-760 hsa-miR-6738-5p hsa-miR-412-3p hsa-miR-491-5p hsa-miR-6733-5p hsa-miR-3153 hsa-miR-6879-5p hsa-miR-6754-3p hsa-miR-3671 hsa-miR-6754-5p hsa-miR-4745-5p hsa-miR-6763-5p hsa-miR-7515 hsa-miR-1255a hsa-miR-4270 hsa-miR-4632-5p
hsa-miR-7-1-3p hsa-miR-3175 hsa-miR-6735-5p hsa-miR-892c-5p hsa-miR-5584-5p hsa-miR-548ap-3p hsa-miR-6886-5p hsa-miR-6883-5p hsa-miR-5196-5p hsa-miR-4758-5p hsa-miR-4695-5p hsa-miR-939-5p hsa-miR-4446-3p hsa-miR-8065
